# HOXB9

Organism: Homo sapiens
Source: Harmonizome dataset JASPAR Predicted Human Transcription Factor Targets 2025
Set type: transcription factor
Association: target gene-transcription factor associations predicted using known transcription factor binding site motifs
Measurement: association by computational motif search

homeobox B9. This gene is a member of the Abd-B homeobox family and encodes a protein with a homeobox DNA-binding domain. It is included in a cluster of homeobox B genes located on chromosome 17. The encoded nuclear protein functions as a sequence-specific transcription factor that is involved in cell proliferation and differentiation. Increased expression of this gene is associated with some cases of leukemia, prostate cancer and lung cancer. [provided by RefSeq, Jul 2008] (NCBI Entrez Gene Database, 3219)

Genes (1021):
H4C15, H3C7, H2BC4, ISY1-RAB43, PMEL, OR4F17, ZBTB10, MED20, HAS2, SPDYE8, LINC02762, RRAD, FDCSP, SLC38A1, COBLL1, GJA9, OR10G4, PCP4L1, ZNF268, ADAMTS12, PPIAL4E, TMED7-TICAM2, MPP4, COL28A1, FAM135A,
C4BPA, ITFG1, MICU3, CHORDC1, IMPG1, PIGK, KLHL15, RAB33B, ADAM20, TYW1B, NEK7, TNFSF13B, TVP23B, CRIPTO3, EXO5, SRGAP1, TCTA, PCED1B, IL36A, DUT, CEP44, FBXO8, MYH13, SNX27, RPN2,
NFYC, GCNT1, SLC10A4, NDUFS4, RNF138, GUCA1C, PCDHB4, SLC35G6, SNX11, TUT1, GMEB1, RPL26L1, DEFB113, LXN, RGS21, OIP5, EPRS1, H2AC11, MARCHF7, DHRS9, BYSL, ATF6, IL1A, AGO3, FAM110B,
CD200R1, MAN2A2, DUSP28, DDI2, OVCH2, GLIPR1, LRRN3, GPR32, TMEM165, OR8I2, TRDN, ZNF17, CDH15, OR56B2, ZBED1, DHRSX, NPIPB12, CD163L1, SLAMF6, DRC8, ABCA8, EIF3D, NOBOX, OR4M2B, UBA5,
TAF7L, GPR65, ZFP30, NOX4, TRIM64, H2AC4, ZNF705A, TMX3, CCDC102B, IL18, CLDN12, IFNA6, CDRT4, PCDHGA6, NR2F1, MSANTD3, SP8, ZC3H11B, PLPP6, SGCG, RAB3D, PTPRA, COG8, SNAPIN, SMIM23,
TAF5, DTHD1, POU2AF2, PCNX1, NUBP2, ARHGEF10, PYROXD1, NOX3, SYNJ2BP, SYNJ2BP-COX16, PPIP5K2, GIN1, MEIOB, TFB1M, FOXD4L1, TCEAL6, OR5D14, IL2RA, ZSWIM4, NANOGNB, YES1, NLGN4Y, CBLL2, OR12D3, TRIM13,
KDM5D, RBMX, ZNF397, SOS1, OR5K1, CTSO, PRL, SPRR2F, BAAT, KNL1, DYNAP, ZNF662, EXOSC3, MUS81, CLCN3, ARHGEF33, OTX1, CRCP, KLHL14, PCDHA13, SLU7, ACKR4, IPO4, RB1CC1, ARRDC3,
SMN2, SMN1, TYRP1, EIF1AY, LAPTM4A, PLXNA4, ADAMDEC1, PCDHA6, GDNF, CDC37L1, PCDHB6, ATP1A4, GLYATL3, PRR27, SCGB1C2, EFCAB13, FBXO22, EIF5AL1, HOXD11, OR52A5, IFT74, KANSL1, PIGT, FBXO34, DSPP,
STATH, SBSPON, REEP3, COMMD3, TASL, RDM1, CCDC60, AGR3, AOX1, MRPL30, DEFB128, MYH15, ENDOG, BRMS1L, PGAP1, VCX, RPL3L, ANKRD37, COPS2, PPIAL4G, PPIAL4H, NUDT19, HOXA3, PCDHA10, IRAK1BP1,
ZNF664, CCDC172, ANGPT1, PDPK1, CORO7-PAM16, PTPRC, DEFA5, GPR34, PRR23D2, PINK1, HERC3, F13B, DNAJB7, ACBD5, KRTAP13-4, SNRPN, RPS8, CFH, THNSL2, OR5D18, VDAC2, DDX3Y, HNF1A, CREBRF, CCDC54,
MIPEP, ZNF705G, FEM1C, OR10AG1, CFAP299, GPC5, TIGD1, EIF4E2, DMTF1, ZNF3, FZD9, LHX8, TANK, OR12D1, STPG2, MBD3L4, NIP7, JCHAIN, OIT3, PCDHA2, ZNF614, GZMK, MGME1, CHIA, PPIAL4A,
OR52D1, CCT5, MRNIP, PLEKHG7, KCNF1, MEI4, EDAR, SRP19, RNF212B, KAT5, PLOD1, PACRGL, PWWP3B, GNPAT, FSAF1, RBM41, TAF2, KBTBD4, SPIRE2, AP2B1, SPDL1, DTD2, ECPAS, VEGFD, BNIP2,
POLR3B, SPACA3, ANO6, SDHAF4, SRY, KATNBL1, DLST, HDAC3, RELL2, POFUT3, LRRC8C, TMEM207, SLC43A3, CFAP276, NDUFC2, KICS2, SLC25A36, NKAPL, IL2, NAALAD2, H2AC6, TMEM230, INSYN2B, SCN9A, FOS,
CLEC2A, THEMIS, ASCL4, IL15, CEP162, VPS13A, CLCA2, BUB1B-PAK6, SELENOS, KLHL6, CCDC80, APOL3, ADAMTS6, ZCCHC13, ANO5, TBX3, ELMO2, HOXB5, CCR5, NSG1, ALPK3, ADGRE5, SLITRK2, YKT6, TLR7,
SETD9, ZNF83, ZNF621, UBE2U, PMP2, SPINK7, SMR3B, ABCB5, RPS6KC1, CD163, PPP4R4, DNM3, SACK1G, DYNLRB2, DEGS1, OR5K4, TARP, PACRG, OXT, ARAF, KCMF1, UBE2E3, NXPE1, YY1, AURKB,
CALHM4, ZNF227, CFAP47, GRID2, SIN3B, GATAD2B, SLC13A1, ATP6V1C1, NUP42, ZNF723, OR2M7, NAE1, GTF2H4, E4F1, ZNF92, CARNS1, H3C13, RBM27, CEP126, DPH3, TMEM205, FGF12, ATOH1, RXFP1, ITGB1BP2,
ANKRD12, KRTAP9-1, RALY, DEFB110, DNAJC24, DCDC1, WDR5B, SEPTIN4, PLA2G2A, OR2T12, OR6C1, ZNF765, STMND1, SLCO1C1, OR10A7, RPL31, ARHGDIB, SLCO1B1, KRT26, STAMBPL1, NRL, GNE, P2RY13, RNASE3, RNASE2,
NOL6, TGM3, KIF27, CCDC81, TSPYL4, COL19A1, DUSP18, NFKBIZ, ZNF541, BAG4, CLDN10, OR4B1, TSPY10, AK3, ZFYVE16, MGST2, NPIPB11, STRADB, OR8A1, FMC1-LUC7L2, CLTC, SPDYE11, SPDYE12, LYRM9, OR4K15,
KLHL28, MROH9, SHQ1, ALDH8A1, ARHGEF12, PLAC9, IFNA21, OR13C8, SLC2A3, HYPK, SLC16A4, H3-4, MTMR1, GABRA1, PROSER1, APOD, EYS, GHRHR, CRISP1, TPO, KCTD18, GABRG2, OR4C16, ATP6V0D2, GTF2H3,
EIF2B1, FKTN, OR8K1, IBSP, ADAM21, CTAGE15, CRYBB3, ADAM15, RAB6D, COX16, TOGARAM2, SRCAP, CLK4, ZNF528, KIAA0586, GGA2, GNAT3, BIRC6, OR2B6, H2BC5, HOXB6, KRTAP19-4, TMEM123, LCOR, KRTAP6-1,
CDC20B, CENPI, ARHGEF19, SRRM5, ZNF224, ALX1, FUBP1, GIPC2, PFN2, STOML3, TMEM212, LMNTD1, MRAS, HSFY2, MFN2, EQTN, SH3GLB1, CDC73, GASK1B, SLC25A2, GOLM2, A1CF, LDHAL6A, OCRL, AREG,
MRAP2, PCDHGB4, ASH2L, NKX2-2, EBF2, AMTN, PCDHGA4, DEFB109B, RETNLB, FTHL17, ZNF649, PDE8B, AIM2, GLIS2, DDIT4L, PRKACB, ARMC1, ZNF532, TMPRSS11A, TMSB15C, ARMC8, WASF3, ZNF98, IL12RB2, SEMG2,
SCAMP4, CDKAL1, SLC1A4, SLC25A15, OR10G8, CNIH4, LIPC, CCDC169-SOHLH2, MED11, SLC38A9, PDZD11, SWI5, PIBF1, DPP3, TRIM67, FABP4, OR52E1, OMD, ERGIC3, CPLX2, IL17D, ZNF41, GABRB3, CXCL10, METTL25,
SERPINE3, TMOD1, OR2J3, OR51A4, CDH19, PDE8A, LSM4, MGST1, COL3A1, PRDM1, SMIM21, SPDYE13, TRPC5OS, PRPSAP2, PRRC2B, AADACL3, DNAJC12, ALDH1L2, WASHC4, GALNT15, OR2AK2, BRS3, BCHE, GALNT5, ETDC,
COMMD3-BMI1, DCLRE1A, NHLRC2, CFAP300, CNGB3, KRT36, HNRNPLL, ATP13A5, NPIPB13, MLLT10, GUCY1B1, KCTD3, FKBP4, OCM2, CNOT9, PDHX, YJU2, LHFPL1, OR1Q1, ZNF254, MSTN, RDH8, MPZ, MYCT1, MRPL13,
CDH26, GPC3, GPKOW, ATF4, RHCE, PTTG1, SPMIP7, MGAT5, RASGRP3, TTC21B, ANKRD22, CCDC34, CDC40, PROC, OR6C68, OR13D1, BRCA2, RADX, OR1R1, MMP12, CHP2, FOXD4L4, FOXD4L3, TRIM6-TRIM34, PDPR,
G6PC2, HMCES, DDX59, SLF1, SULT1C3, HLA-G, TOMM22, JPT1, BMP15, NIF3L1, CEMIP2, MYH2, C1QTNF2, VCF1, BBS5, GIMD1, RTN4, SNRPG, HINT1, CTNNA3, CYP2C19, EVX1, PDCD2, POPDC2, TRAK2,
PDE6G, KLHL40, MDFI, ERCC1, TET1, PARPBP, NUP37, YIPF4, CD38, ZNF552, SOD1, PECR, ANXA5, LCE1C, RHOT1, EPC2, CUTC, OR1A2, PIGA, OR2A7, PM20D1, LANCL1, HPR, CHGB, CHD7,
NPIPB9, SPTLC1, CASQ2, PID1, BSCL2, SP140, TFG, RPL39, HEXD, SMTNL2, SMIM10, GPR141, GALP, LRFN3, DYNC1I2, RIOK1, HDAC9, URGCP-MRPS24, GNG10, PFKM, NTNG2, MAP1B, RUNX2, NCAN, SPTSSA,
MYADM, OR2C1, SCGB3A2, HOXC4, LRPPRC, OTOGL, OR51L1, ZNF417, SLC22A24, PPEF2, BCO2, GPBP1L1, TMIGD3, MBD3L2, ASCC1, UBE2Z, NPIPB3, NPIPB4, VPS35L, RNF7, HSFY1, SLC17A6, CENPF, H4C7, COQ8A,
UTP25, MGAM, NUDT5, CDC123, CARD6, PCNA, CDS2, HPGDS, EPX, PCDHA3, PDK4, GPR31, CPNE8, YY2, OR11H1, OR11H12, RIPOR2, RASAL2, KRT40, IDS, DSCAM, BMP10, PYURF, PIGY, XCL1,
ATP23, GJD4, USP8, DEFB4B, OR4D6, KDR, SULT6B1, ROBO2, PTP4A1, PPP1R12B, FBXL15, SCPPPQ1, TGDS, SLC16A9, RAD52, ERC1, BRI3BP, DNAJB13, STAC, SECISBP2L, CEACAM21, COX17, CCDC138, FAM240A, MUL1,
PIK3CA, DTWD1, FAM227B, MAP10, SLC25A31, IFT54, DNAH9, SIAE, SELE, OR5AC2, ETFRF1, DNAI7, UTS2R, MIOS, TMEM39B, ADCK1, ARSG, MAGED1, KLHDC1, CRTAP, CDH18, MCM10, CDH6, ANKRD34C, CRISP3,
PCDHA4, EXOSC1, ZDHHC16, NDRG1, CROCC, MMP17, G3BP2, EXOSC9, KHDC1L, TARS2, ERCC6L2, KLHL8, PKIG, VTA1, SLC17A4, ZNF138, FOXR1, TEX14, RAD51C, IGBP1C, RPL22L1, SPX, SPDYA, RAB40AL, CALCB,
TBC1D32, MS4A7, MS4A14, SCAND3, MRPS5, GPR85, PARP9, TPH2, ZCCHC3, PCDHAC1, PRPF19, KDELR2, ABITRAM, MAPK1IP1L, SEC14L6, SPATA17, APBB1IP, SKIDA1, ZNF875, ABCA9, UTP20, GAGE12B, IAPP, OR52P1, RSRC2,
KNTC1, PCBP2, DUS4L, TRIML1, ERICH6, RTRAF, PLAA, UTP14A, CPM, WRNIP1, ACSM5, WNT2B, FCRL5, CYP4X1, AASDHPPT, KAT6B, RNASE6, PTRH2, ACLY, ODAD4, PLGLB2, PLG, LMO4, DEFB114, PRIMPOL,
MINDY2, PRORP, PLB1, GABPB2, CDC42SE1, SLC46A1, AMHR2, PPP1R13L, PIK3C2G, PTGR2, ADIRF, XAGE5, AMPD1, TCEAL4, ALG5, DPY19L4, NHERF4, S1PR1, ROPN1B, PNKD, OR5AR1, VN1R1, SLC46A3, HINT3, CDCA4,
RMC1, PPIAL4C, WDR74, IFT140, CRAMP1, KIR3DL3, TMT1A, HROB, OR10A6, FUNDC1, HSPA12B, ZDHHC5, TOX4, YAP1, SNAPC1, ACSM1, LY6S-AS1, TMEM156, C4B, C4A, ATAT1, RPP21, CRYGA, HOXA11, MRPS17,
HPDL, LZTFL1, TRIP4, PCLAF, NDUFB6, ODAD1, SPATA31F3, CMC2, VWDE, MCTS2, AASDH, FSHB, VEPH1, SELENOP, LRRC70, ZHX2, DMRT3, CASC3, CYBRD1, INCENP, DGAT2, FUNDC2, LRRC31, FYRD1, PATE3,
NEDD4L, ARHGEF18, SNU13, EXOC2, NID2, TMEM128, ASB15, OR2V2, RBP7, TRIM59, USP26, FAM167A, GORAB, EIF4B, ANKS1A, TAF11, REXO5, MTERF1, ACTN4, TMEM192, TFEC, CLASRP, DCTN5, PALB2, NYNRIN,
ZNF300, HTR1E, FZR1, LPO, LIPT2, POLD3, GALNT3, POTEB3, RPL41, NIPSNAP2, BMPR1A, ZNG1E, FANCG, CDPF1, ARL9, TAX1BP1, BRK1, NME1, MBLAC1, SLC4A9, BAX

Link: https://ncbi.nlm.nih.gov/gene/3219
